plasmacytoma
Rattus norvegicus, Alliance of Genome Resources disease annotations

Any discrete, presumably solitary, mass of neoplastic PLASMA CELLS either in BONE MARROW or various extramedullary sites.

Identifier: DOID:3721
Synonyms: Plasma Cell Tumor; Plasma Cell Tumors; Plasmacytomas; Plasmocytoma; Plasmocytomas; solitary myeloma
Parent terms: is a lymphoproliferative syndrome; is a plasma cell neoplasm
Evidence codes: IEA electronic annotation

Associated genes (3):
- Bcl2 (BCL2, apoptosis regulator): implicated via orthology, IEA based on BCL2 (Hsa)
- Il6 (interleukin 6): implicated via orthology, IEA based on IL6 (Hsa)
- Robo1 (roundabout guidance receptor 1): implicated via orthology, IEA based on ROBO1 (Hsa)
